GO term: tRNA-queuosine(34) beta-mannosyltransferase activity
Species: Homo sapiens
Database: Gene Ontology annotations
Description: Catalysis of the reaction: GDP-alpha-D-mannose + queuosine34 in tRNA(Asp) = GDP + H+ + O-4''-alpha-D-mannosylqueuosine34 in tRNA(Asp).
Identifier: GO:0016438
Parent terms: is a mannosyltransferase activity; is a catalytic activity, acting on a tRNA
Aspect: molecular function
Evidence codes: IBA biological aspect of ancestor; IDA direct assay; IEA electronic annotation

Genes annotated directly (1):
- QTMAN (queuosine-tRNA mannosyltransferase): enables, IDA PMID:37992713; IEA; IBA
